# Abnormal Nail Morphology MP:0000579

Organism: Mus musculus
Source: Enrichr library MGI Mammalian Phenotype Level 4 2024
Set type: genes associated with a phenotype
Resource: http://www.informatics.jax.org/

Genes (30):
Cast, Cd5l, Cdc34, Chmp7, Col7a1, Dnase1l2, Egfr, Elavl2, En1, Fbn2, Fgf20, Foxn1, Gli3, Itgb4, Krt75, Mks1, Msx2, Pfas, Pitx1, Pot1a, Prom2, Rabl2, Rspo2, Sema3f, Sgip1,
Tmem127, Tmem147, Tpgs2, Twist1, Wnt10a
